Organism: Homo sapiens
Source: Harmonizome dataset TISSUES Text-mining Tissue Protein Expression Evidence Scores
Set type: tissue
Association: protein-tissue associations from automated text-mining of biomedical literature
Measurement: association by text-mining

Genes (78):
- FAM107A (family with sequence similarity 107 member A)
- ACTBL2 (actin beta like 2)
- GUSB (glucuronidase beta)
- SS18L1 (SS18L1 subunit of BAF chromatin remodeling complex)
- SLC6A16 (solute carrier family 6 member 16)
- SLC6A9 (solute carrier family 6 member 9)
- SLC6A5 (solute carrier family 6 member 5)
- SARM1 (sterile alpha and TIR motif containing 1)
- SLC6A18 (solute carrier family 6 member 18)
- SLC6A17 (solute carrier family 6 member 17)
- ATN1 (atrophin 1)
- SLC6A12 (solute carrier family 6 member 12)
- SLC6A13 (solute carrier family 6 member 13)
- DUSP12 (dual specificity phosphatase 12)
- H3C6 (H3 clustered histone 6)
- ALDH6A1 (aldehyde dehydrogenase 6 family member A1)
- NADK (NAD kinase)
- H3C3 (H3 clustered histone 3)
- H3C10 (H3 clustered histone 10)
- H3C1 (H3 clustered histone 1)
- BRD1 (bromodomain containing 1)
- SLC6A14 (solute carrier family 6 member 14)
- DUSP8 (dual specificity phosphatase 8)
- RBMS2 (RNA binding motif single stranded interacting protein 2)
- SLC6A20 (solute carrier family 6 member 20)
- SLC6A15 (solute carrier family 6 member 15)
- PLAC1 (placenta associated 1)
- ENTPD8 (ectonucleoside triphosphate diphosphohydrolase 8)
- SLC6A11 (solute carrier family 6 member 11)
- PLEKHB1 (pleckstrin homology domain containing B1)
- POTEI (POTE ankyrin domain family member I)
- SLC6A8 (solute carrier family 6 member 8)
- CWC15 (CWC15 spliceosome associated protein)
- ENTPD3 (ectonucleoside triphosphate diphosphohydrolase 3)
- LGALS4 (galectin 4)
- KIN (Kin17 DNA and RNA binding protein)
- SLC6A19 (solute carrier family 6 member 19)
- SH2D3A (SH2 domain containing 3A)
- LARS1 (leucyl-tRNA synthetase 1)
- ETFA (electron transfer flavoprotein subunit alpha)
- MAT1A (methionine adenosyltransferase 1A)
- MYB (MYB proto-oncogene, transcription factor)
- ENTPD1 (ectonucleoside triphosphate diphosphohydrolase 1)
- SLC6A6 (solute carrier family 6 member 6)
- SLC6A3 (solute carrier family 6 member 3)
- OPRK1 (opioid receptor kappa 1)
- GPR162 (G protein-coupled receptor 162)
- MAP2K4 (mitogen-activated protein kinase kinase 4)
- NAAA (N-acylethanolamine acid amidase)
- TEF (TEF transcription factor, PAR bZIP family member)
- AURKB (aurora kinase B)
- LAX1 (lymphocyte transmembrane adaptor 1)
- DNAJC22 (DnaJ heat shock protein family (Hsp40) member C22)
- SUCLG2 (succinate-CoA ligase GDP-forming subunit beta)
- SLC6A2 (solute carrier family 6 member 2)
- SLC6A7 (solute carrier family 6 member 7)
- NYX (nyctalopin)
- FBLL1 (fibrillarin like rRNA 2'-O-methyltransferase 1)
- SLC6A1 (solute carrier family 6 member 1)
- H4C1 (H4 clustered histone 1)
- H4C2 (H4 clustered histone 2)
- H4C5 (H4 clustered histone 5)
- H4C3 (H4 clustered histone 3)
- H4C4 (H4 clustered histone 4)
- H4C12 (H4 clustered histone 12)
- H4C6 (H4 clustered histone 6)
- H4C11 (H4 clustered histone 11)
- H4C15 (H4 clustered histone 15)
- H4C9 (H4 clustered histone 9)
- H4C8 (H4 clustered histone 8)
- H4C14 (H4 clustered histone 14)
- H4C13 (H4 clustered histone 13)
- H4C16 (H4 histone 16)
- CDKN2A (cyclin dependent kinase inhibitor 2A)
- MNX1 (motor neuron and pancreas homeobox 1)
- PRKN (parkin RBR E3 ubiquitin protein ligase)
- PTPA (protein phosphatase 2 phosphatase activator)
- RNASE3 (ribonuclease A family member 3)

Gene list: root primordium
Different primordial types like the leaf and flower primordia arise from the shoot lateral meristem. (BRENDA Tissue and Enzyme Source Ontology, BTO_0004791)
